# negative regulation of protein binding

Organism: Mus musculus
Source: miEAA, miRPathDB GO Biological process mature

microRNAs (4):
mmu-miR-142a-5p, mmu-miR-186-5p, mmu-miR-1948-3p, mmu-miR-568
